ZNF658 (zinc finger protein 658)
Homo sapiens, ChEA3 tissue library, cervix

Content: genes co-expressed with the factor in samples of this tissue

Co-expressed genes (300):
GRIP1, STEAP1, TBX18, FHOD3, ELK3, ALDH1A3, PTHLH, VSTM2L, CAMK2N1, PLPPR5, C18orf54, EVA1A, CYGB, MAGEE1, ZNF658B, MBOAT2, ZNF354C, FAM3C2P, WIF1, PCDHAC1, ELOVL4, ZNF879, RPSAP52, ZNF518B, TFPI2,
FAM3C, FBXL21P, STEAP1B, TRNP1, BEX2, APCDD1L, ARL4C, BEX1, PPP1R14C, MATN3, ARL6, INPP4B, PTMA, ALCAM, RAB38, EXOC5, GCNT1, SLC26A7, FLRT3, RBM46, CDS1, MCC, BNC1, RPL7AP28, PRNP,
S100A14, ZNF730, CAV1, BNIP3P17, RPS26P4, CNTNAP3P2, SERPINB7, RSPO4, CPNE3, DCBLD2, RIPPLY2, CDHR1, ARB2BP, CDH3, LAMC2, ITGA6, CAV2, ZNF878, SPIN1, HSD17B3, DSTN, FGFBP1, ASIC2, ARHGAP29, PCDHA11,
CDC50B, CTSV, PTBP3, AFAP1L2, FOXD1, CNTN1, TRAM1L1, MYH16, GPAT2, EFNB2, RADX, NHLRC1, GABRA5, ZNF732, SPCS3, PAK2, PNLIPRP3, KAT14, RP11-478C6.6, CDK15, HMGA2, SLITRK6, COL22A1, GALNT3, QRFPR,
ESX1, AP3S1, GYG1P1, KDF1, SERPINB5, PFN2, CD109, ZBED2, AD000091.3, ADGRF4, UAP1, C14orf39, NAA20, LRRC8C, EPHB2, CGB8, EMB, COL17A1, ITGB6, OVOL2, ARSI, IFT52, ANKRD20A10P, CYP24A1, MACROH2A2,
GNPNAT1, KPNA3, DCK, WDFY1, GPR87, HMGA1P1, INSYN2B, MYO1B, C1orf116, ANXA8, KLHL5, FGF5, SLC2A9, NTM, BCRP4, LHX1, CCND2, S100A2, GPR176, HTR7, CGGBP1, HMGB1, AC087762.1, KCNQ5, PPP4R4,
SERPINA5, NET1, ELAVL2, KRT19P1, F3, NPBWR1, NETO1, RP11-402P6.12, KATNAL1, YWHAZ, SCOC, HTR1B, PPP2R5E, ZDHHC20, RAB27B, SLC66A1LP, CDC42, PRKCQ, PI4K2B, CPNE4, HMGN2P31, PPIAP9, ZNF560, TRPC1, LRATD1,
MRGPRX3, CXorf49, CXorf49B, AIDA, CCDC8, MAJIN, ACTBL2, GPR19, HSPE1P3, SFTPD, GCK, CYYR1, RP11-420K14.3, GINS1, GSTP1, YWHAQ, P2RY2, OR2W3, IGFBPL1, LNX2, HERC3, PCDHGC3, TP63, ASAP2, CDH1,
MRPL30P1, ARF6, EPCAM, YWHAB, MANEA, RGS20, SH3BGRL2, STK39, NRCAM, CST6, TMED7, TUBAL3, PSPC1P2, ARHGEF35, CTCFL, CRYBG1, HCG4, PCDHGC5, PHYHIPL, SMOC2, RAG1, VEGFC, XDH, EDARADD, EMP1,
LAMA3, SGMS2, CORO1C, EDNRA, FLRT2, CAP1, THBS1, NAA50, AMIGO2, HOXA2, TGFA, ACTR2, RAB22A, GS1-44D20.1, GPR150, PCNPP3, AC005336.4, PREP, GOLT1A, ARL2BP, NDFIP2, NKX1-2, BLCAP, CGB7, DENR,
B3GALNT1, GYG1P3, MAP9, TSPAN1, WASF3, CYP2J2, ANXA2, SOX9, FKBP1A, RAB14, HOXA1, GJB2, RP11-83M16.3, PRR18, HEBP2, BNIP3P4, RAP2A, TMEM125, IL20RA, PTPRZ1, RP11-85G20.2, EEF1A1P1, IRF6, KLF7, PGAP4,
PYGB, RP11-1365D11.1, AC008268.2, ISY1-RAB43, ITCH, CD2AP, STYX, BMS1P10, GALNT14, SORCS3, BMAL2, PCDHB6, C7orf57, KRT6A, PALM2AKAP2, LHX6, GPR180, IL17D, REEP3, TRAPPC6B, FST, RMI1, B3GNT5, LL0XNC01-221F2.2, GJB5
